Transcription factor: UPC2 (Upc2p)
Species: Saccharomyces cerevisiae
Database: TFLink, small- and large-scale evidence

Targets (355):
AAD16, ABF2, ABZ2, ADD37, ADD66, ADE4, AFT2, AHP1, AIF1, AIM20, AIM25, AIM34, AIM39, AKL1, ALD3, ALD5, ALG1, AMN1, AMS1, ANB1, APA2, AQR1, AQY2, ARA1, ARC35,
ARE1, ARG1, ARI1, ARK1, ARN1, ARO9, ARP9, ATF2, ATG7, AUS1, AVO2, BAP2, BAP3, BIO3, BIR1, BSC1, BSC6, CAT2, CDC10, CDC42, CFT1, CIN2, CIN5, CIT2, CLN1,
CMD1, COP1, COS8, COX11, COX23, COX5B, COX9, CRF1, CSI2, CSN9, CTR1, CTS1, CWP2, CYB5, CYC1, CYC7, DAL5, DAN1, DAN4, DCS2, DDR48, DIP5, DJP1, DSF1, DST1,
ECL1, ECM22, EDC2, ELP4, EMC2, ENP1, ERG1, ERG10, ERG11, ERG2, ERG20, ERG24, ERG25, ERG26, ERG27, ERG28, ERG3, ERG6, ERG8, ERG9, ERV25, ESC1, ESF2, FDH1, FHN1,
FIT2, FIT3, FLO11, FRE4, FRE7, FRQ1, FSH1, FSH3, FUR4, GCD7, GDS1, GLR1, GPG1, GPM2, GPX2, GRE2, GUP2, HAP1, HDA3, HEM13, HEM14, HES1, HHF1, HHO1, HHT1,
HIR2, HIS3, HMO1, HMS1, HNM1, HNT2, HO, HOR7, HRT3, HSL7, HSP26, HSP31, HSP32, HSP33, HSP42, HTA1, HTA2, HTB1, HTB2, HXT10, HXT17, HXT3, ICS2, ICT1, IDI1,
IFA38, ILV6, IMA2, INO1, IPK1, IXR1, IZH2, KGD2, KTR1, KTR6, MAL12, MAL32, MAM33, MCD1, MCH5, MGA1, MIC12, MIG3, MNT3, MOH1, MRP21, MRPL10, MRPL25, MRPS18, MRX1,
MRX10, MRX3, MSB2, MSC6, MSH6, MSS11, MST28, MUM3, MUP1, NCE103, NCP1, NDJ1, NET1, NPR1, NRG1, NRM1, OST4, OYE2, OYE3, PAU1, PAU10, PAU11, PAU12, PAU13, PAU14,
PAU15, PAU16, PAU17, PAU18, PAU19, PAU2, PAU20, PAU21, PAU22, PAU23, PAU24, PAU3, PAU4, PAU5, PAU6, PAU7, PAU8, PCL1, PCL5, PDR10, PDR11, PDR5, PET117, PEX18, PGK1,
PGM2, PHD1, PHM7, PHO11, PHO12, PHO3, PHO5, PHO8, PIB1, PIR3, PNS1, POP2, POP8, POR2, PRM1, PRM4, PRM5, PRP6, PRY1, PSA1, PTH1, PYC1, RAD16, RAD34, RAX2,
RBL2, RCK1, RDI1, RHO4, RIB5, RIM21, RIM8, RNR1, RNR2, RNR3, RNR4, ROX1, RPL11A, RPL7B, RPS10B, RPS1B, RPS6A, RRP1, RRP14, RSC3, RSM26, RTA1, RTC3, SAE3, SAH1,
SAM50, SAR1, SAT4, SCM4, SCP1, SCW11, SET4, SFG1, SGA1, SGF29, SHG1, SIF2, SIL1, SIP4, SIT1, SNO4, SNT1, SOL4, SOR2, SPF1, SPI1, SPO16, SPR1, SPS100, SRD1,
SRL1, SRL3, SRO77, SRP14, SSA2, SSA4, SSN3, SSP1, STP22, STS1, SUB1, SUC2, SUE1, SUL2, SUR1, SUR7, SVS1, SWI1, SWI5, TDA6, TFS1, THI7, THI72, TIM11, TIM13,
TIR1, TIR2, TIR3, TIR4, TMA108, TMT1, TOS6, TOS8, TRS33, TSA2, TY1B-DR3, TY1B-ER1, UBP11, UGA3, UPC2, URA3, VAM3, VMA9, VPS74, VPS9, WHI2, WSC4, WTM1, YCK1, YCP4,
YFH7, YHP1, YME1, YRO2, YSR3
